# Papillary dermal cell, Dermal papilla

Organism: Mus musculus
Source: CellMarker 2.0
Tissue: Dermal papilla
Condition: normal

Marker genes (1):
- Dpp4 (dipeptidylpeptidase 4): reported as Cd26; experiment (PMID 32755548)

Papers: Distinct Regulatory Programs Control the Latent Regenerative Potential of Dermal Fibroblasts during Wound Healing. Cell stem cell 2020 (PMID 32755548)
